Organism: Candidozyma auris
Source: Gene Ontology annotations
Aspect: cellular component
Evidence codes: IEA electronic annotation

Genes annotated directly: part of, IEA (8):
B9J08_003432, B9J08_001877, B9J08_003294, B9J08_003055, B9J08_000351, B9J08_002327, B9J08_004843, B9J08_003944

GO term: eukaryotic 43S preinitiation complex
A protein complex composed of the 40S ribosomal subunit plus eIF1, eIF1A, eIF3, eIF5, and eIF2-GTP-bound methionyl-initiator methionine tRNA.
Identifier: GO:0016282
Synonyms: eukaryotic 43S pre-initiation complex
Parent terms: is a cytosolic translation preinitiation complex
